Organism: Danio rerio
Source: ZFIN single-gene phenotypes, by affected structure or process
Aspect: zebrafish anatomy

Genes whose perturbation gives this phenotype (1):
- nfixa (nuclear factor I/Xa): (decreased amount) WT + MO1-nfixa ZDB-PUB-130403-11

Further genes annotated to more specific terms (2):
met, aldh1a2

Phenotype: muscle precursor cell
Identifier: ZFA:0009291
Synonyms: muscle precursor cells
Parent terms: is a anatomical entity; is a cell
Child terms with annotated genes: migratory muscle precursor (2)
